# AP2B1

Organism: Homo sapiens
Source: Harmonizome dataset NURSA Protein-Protein Interactions
Set type: interacting protein
Association: protein-protein associations by co-occurrence of proteins in complexes recovered using IP-MS
Measurement: protein complex by immuno-precipitation followed by mass spectrometry

adaptor-related protein complex 2, beta 1 subunit. The protein encoded by this gene is one of two large chain components of the assembly protein complex 2, which serves to link clathrin to receptors in coated vesicles. The encoded protein is found on the cytoplasmic face of coated vesicles in the plasma membrane. Two transcript variants encoding different isoforms have been found for this gene. [provided by RefSeq, Jul 2008] (NCBI Entrez Gene Database, 163)

Genes (1):
CPD

Link: http://www.ncbi.nlm.nih.gov/gene/163
